MXI1 (MAX interactor 1, dimerization protein) (part 4 of 7)
Homo sapiens, UniBind robust binding sites

Method: ChIP-seq peaks with a well-placed motif match, within 1000 bases of a transcription start site; from most of the collection's experiments

Genes with a site, most supported first, continued:
SEPTIN5, SEPT5-GP1BB, TXNRD2, ARVCF, DGCR8, MIR3618, MIR1306, PRODHLP, DGCR6L, AC007663.3, LOC107985532, MIR301B, ENSG00000284630, AP000553.9, ZNF280B, RSPH14, RAB36, SMARCB1, DERL3, CABIN1, SPECC1L, SPECC1L-ADORA2A, LRP5L, Z99774.1, MIATNB,
ENSG00000275942, ENSG00000276991, CHEK2, HSCB, ZNRF3, AP1B1, ENSG00000290778, NIPSNAP1, NF2, TBC1D10A, SMTN, PATZ1, ENSG00000213888, PRR14L, YWHAH-AS1, FBXO7, LARGE1, Z82244.1, HMOX1, MCM5, Z95114.4, MYH9, MYH9-DT, TXN2, MPST,
TST, ANKRD54, MIR658, MICALL1, CSNK1E, JOSD1, GTPBP1, CBX6, TOB2, ENSG00000289841, ARFGAP3, PACSIN2, PNPLA3, PRR5, PRR5-ARHGAP8, FBLN1, ATXN10, LOC730668, PPARA, GTSE1, GTSE1-DT, ALG12, CRELD2, SELENOO, TRABD-AS1,
PPP6R2, NCAPH2, LMF2, TYMP, CHKB, CHKB-DT, ARSA, ENSG00000289244, ENSG00000251322, CRBN, LOC124906209, BHLHE40-AS1, ENSG00000227110, LMCD1, RAD18, MTMR14, BRPF1, RPUSD3, PRRT3-AS1, VHL, IRAK2, ENSG00000272410, TAMM41, RAF1, ENSG00000290072,
HDAC11, HDAC11-AS1, TBC1D5, LOC105376975, RAB5A, EFHB, KAT2B, UBE2E1, ENSG00000223791, OXSM, SLC4A7, AZI2, ZCWPW2, ENSG00000283563, TGFBR2, CMTM7, FBXL2, LOC124909362, CLASP2, PDCD6IP, PDCD6IP-DT, LRRFIP2, ENSG00000290046, ITGA9-AS1, ACAA1,
EXOG, SCN5A, ENSG00000223797, HIGD1A, ENSG00000280571, ZNF445, TMEM42, MIR564, TMEM158, SACM1L, ENSG00000230530, NBEAL2, NME6, ENSG00000289043, PLXNB1, CCDC51, TMA7, TREX1, SHISA5, NCKIPSD, IP6K2, SLC25A20, MIR191, QRICH1, ENSG00000290315,
QARS1, CCDC71, BSN, BSN-DT, GMPPB, IP6K1, INKA1, GNAI2, MIR5787, HYAL3, NAA80, AC096920.1, MANF, ENSG00000288988, RAD54L2, NISCH, TASOR, APPL1, HESX1, DENND6A, DENND6A-DT, KCTD6, AC116036.2, FHIT, ATXN7,
SCAANT1, MAGI1, SUCLG2, SUCLG2-DT, MITF, FOXP1, ENSG00000163602, PPP4R2, ARL13B, ARL6, DCBLD2, AC091212.1, FILIP1L, TBC1D23, AC129803.1, NIT2, TFG, NXPE3, ABHD10, AC108693.2, B4GALT4, GSK3B-DT, NDUFB4, RABL3, GTF2E1,
SEC22A, CCDC14, OSBPL11, KLF15, ZXDC, CHST13, PLXNA1, EEFSEC, COPG1, HMCES, AC137695.3, NUDT16-DT, NUDT16, ANAPC13, CEP63, ENSG00000288700, STAG1, STAG1-DT, CEP70, PIK3CB, PXYLP1, TFDP2, XRN1, PFN2, EIF2A,
MBNL1-AS1, SSR3, LINC00881, ENSG00000289409, IFT80, MYNN, LRRC34, LRRIQ4, PHC3, PRKCI, SKIL, EIF5A2, AC061708.1, PLD1, ECT2, TBL1XR1, ZMAT3, MFN1, MAGEF1, LOC107986163, OPA1, EEF1A1P23, TMEM44, ENSG00000229334, TNK2,
ENSG00000260261, ENSG00000290762, PAK2, DLG1, DLG1-AS1, DRC9, LMLN, ZNF141, AC079140.6, ATP5ME, MYL5, PCGF3-AS1, CPLX1, DGKQ, CTBP1, MAEA, UVSSA, FAM53A, NSD2, NICOL1, FAM193A, SH3BP2, ADD1, HTT, HTT-AS,
MRFAP1, MRFAP1L1, BLOC1S4, RNA5SP155, FBXL5, TAPT1, TAPT1-AS1, QDPR, LCORL, ADGRA3, KLF3, ENSG00000231160, FAM114A1, MIR574, UGDH, UGDH-AS1, PDS5A, APBB2, GUF1, GNPDA2, SLAIN2, DCUN1D4, SRD5A3, ENSG00000288695, TMEM165,
SRD5A3-AS1, CLOCK, ENSG00000272969, EXOC1, CRACD, AASDH, ENSG00000269921, REST, RCHY1, THAP6, SCARB2, FAM47E, CCNI, ENSG00000289496, ENSG00000289379, BMP2K, BMP2K-DT, PLAC8, ABRAXAS1, MAPK10, PTPN13, AFF1, C4orf36, ENSG00000284968, KLHL8,
PPM1K, PPM1K-DT, FAM13A, PDLIM5, SLC9B2, PPA2, ENSG00000288913, ELOVL6, FAM241A, TIFA, ZGRF1, LARP7, ANK2, CAMK2D, SEC24D, USP53, ENSG00000178636, ARLN, HSPA4L, RAB33B, RAB33B-AS1, SCOC, ENSG00000196951, ELMOD2, USP38,
USP38-DT, SMAD1, PRMT9, FHIP1A, FHIP1A-DT, MAP9, GRIA2, FNIP2, RAPGEF2, KLHL2, CBR4, ENSG00000251445, AADAT, SPATA4, DCTD, IRF2, IRF2-DT, AC099343.4, ENSG00000286256, FRG1, FRG1-DT, SLC12A7, TERT, ENSG00000188002, SDHAP3,
NDUFS6, ICE1, ICE1-DT, LINC02226, MIR4458HG, AC091965.1, ENSG00000279075, CMBL, OTULIN, OTULIN-DT, TTC23L, TTC23L-AS1, RAD1, BRIX1, DNAJC21, SKP2, LMBRD2, NIPBL-DT, NIPBL, LIFR, LIFR-AS1, PRKAA1, ENSG00000288911, RIMOC1, ENSG00000177738,
ENSG00000251131, PAIP1, ITGA2, ITGA2-AS1, ARL15, ENSG00000288957, IL6ST, IL6ST-DT, MAP3K1, PLK2, ERCC8, NDUFAF2, ADAMTS6, TRIM23, TRAPPC13, SHLD3, ENSG00000248884, CCNB1, AC010273.2, CENPH, ENSG00000280187, KGD4, CCDC125, BDP1, MAP1B,
ENSG00000285804, ENSG00000249085, ARHGEF28, HEXB, ENC1, NSA2, GFM2, ANKRD31, POC5, SCAMP1, SCAMP1-AS1, ARSB, MTX3, FAM151B, FAM151B-DT, ATG10, TMEM161B, TMEM161B-DT, MEF2C-AS1, CETN3, CETN3-AS1, LUCAT1, Metazoa_SRP, NR2F1, GPR150,
RFESD, LNPEP, FER, STARD4-AS1, NREP, SRP19, TRIM36, DTWD2, SNX24, CDC42SE2, FNIP1, ENSG00000273217, GDF9, UQCRQ, AFF4, AFF4-DT, ZCCHC10, ENSG00000287054, C5orf15, UBE2B, ENSG00000273345, JADE2, TXNDC15, PCBD2, ENSG00000279799,
PITX1-AS1, MACROH2A1, AC026691.1, SMAD5, ENSG00000275646, HNRNPA0, FAM13B, ENSG00000246323, CDC25C, ENSG00000289267, CTNNA1, CTNNA1-AS1, SIL1, SNORA74D, UBE2D2, CXXC5, CXXC5-AS1, PURA, LOC124900193, ANKHD1, ANKHD1-EIF4EBP3, SRA1, MIR6831, HDAC3, GNPDA1,
YIPF5, KCTD16, FBXO38, ENSG00000247199, RPS14, GM2A, THG1L, EBF1, LINC02202, SLU7, MAT2B, PANK3, SPDL1, FBXW11, ENSG00000288799, DUSP1, STC2, CPLX2, CDHR2, GPRIN1, FAM193B, ENSG00000272459, TMED9, RMND5B, NHP2,
ENSG00000289726, PHYKPL, ZNF354B, RNF130, AC008443.9, MIR4638, NQO2, NQO2-AS1, TUBB2A, CDYL-AS1, AL139095.5, ELOVL2, TMEM170B, HIVEP1, PHACTR1, ENSG00000145979, ENSG00000289257, RANBP9, CD83, AL353152.2, DEK, CDKAL1, MRS2, ALDH5A1, H4C2,
H4C4, LINC00240, ENSG00000287966, H2BC12, H4C11, ZNF165, AL121944.1, ZSCAN9, GABBR1, TRIM26, ATAT1, PPP1R18, NRM, IER3, HCG20, PRRC2A, ENSG00000289375, HSPA1B, ENSG00000289829, EHMT2, MIR6833, LINC03219, ENSG00000289559, BRD2, SLC39A7,
RNY4P10, RXRB, B3GALT4, TAPBP, RPS10, RPS10-NUDT3, BLTP3A, TEAD3, KCTD20, PXT1, SRSF3, CDKN1A, DINOL, C6orf89, CCDC167, ZFAND3, KCNK5, KIF6, OARD1, NFYA, TAF8, BICRAL, GNMT, SRF, DNPH1,
ABCC10, DLK2, TJAP1, LRRC73, MAD2L1BP, GTPBP2, LOC124901321, SCIRT, DRC5, PAQR8, LOC730101, TMEM14A, GSTA4, CILK1, FBXO9, LOC128031835, ZNF451, BAG2, ENSG00000226803, RAB23, PTP4A1, AL135905.1, LOC128125822, ADGRB3, LMBRD1,
FAM135A, FAM135A-AS1, KCNQ5, ENSG00000285844, EEF1A1, PHIP, AL356776.2, HMGN3, TENT5A, ME1, PM20D2, PM20D2-AS1, BACH2, ENSG00000260271, MANEA, MANEA-DT, MMS22L, MIR2113HG, FBXL4, BEND3, SEC63, ENSG00000272476, OSTM1, SNX3, ENSG00000286562,
FOXO3, MICAL1, NT5DC1, LOC124901385, DCBLD1, MCM9, AL137009.1, MAN1A1, AL078600.1, HSF2, HDDC2, HEY2, HEY2-AS1, NCOA7, HINT3, ARHGAP18, STX7, LOC124901408, MAP3K5, IFNGR1, TNFAIP3, ENSG00000237499, HECA, HIVEP2, ENSG00000232618,
AIG1, ENSG00000229017, FUCA2, PHACTR2, SF3B5, FBXO30, EPM2A-DT, SHPRH, STXBP5-AS1, STXBP5, LRP11, RAET1E-AS1, SYNJ2, ACAT2, SOD2-OT1, IGF2R, PHF10, AL354892.1, AL354892.2, LINC00574, FAM120B, PSMB1, PDCD2, LOC105375118, SUN1,
ADAP1, INTS1, MAFK, IQCE, TTYH3, GNA12, SDK1, FOXK1, FBXL18, USP42, INTS15, ENSG00000290835, C1GALT1, MIOS, ENSG00000272894, UMAD1, ENSG00000283549, GLCCI1, COXFA4, AC007029.1, TMEM106B, ETV1, BZW2, ITGB8, ENSG00000289109,
ENSG00000288962, ENSG00000227014, FKBP14, NOD1, MINDY4, FKBP9, DPY19L1, HERPUD2, HERPUD2-AS1, ANLN, STARD3NL, CDK13, ENSG00000259826, MPLKIP, SUGCT, PSMA2, MRPL32, ENSG00000256646, STK17A, MRPS24, POLR2J4, ENSG00000273432, ENSG00000290872, OGDH, H2AZ2,
HUS1, C7orf57, FIGNL1, ENSG00000290114, MRPS17, ENSG00000282381, ZNF92, VKORC1L1, KCTD7, ENSG00000284461, ENSG00000289015, VPS37D, STX1A, HIP1, ENSG00000289059, ZP3, RSBN1L, MAGI2-AS3, TMEM243, STEAP2, STEAP2-AS1, MTERF1, LOC112267986, PEX1, CASD1,
TECPR1, TRRAP, ATP5MF, ATP5MF-PTCD1, TRIM4, TAF6, CNPY4, CASTOR3P, PMS2P1, ENSG00000272752, ENSG00000290682, PPP1R35, PPP1R35-AS1, AC092849.2, SRPK2, EFCAB10, ATXN7L1, DUS4L, COG5, DUS4L-BCAP29, DLD, PNPLA8, DOCK4, ZNF277, TMEM168,
SMIM30, ENSG00000289630, MET, CAPZA2, ENSG00000004866, ING3, IMPDH1, CCDC136, ATP6V1F, FLNC-AS1, TNPO3, TPI1P2, STRIP2, TMEM209, SSMEM1, MEST, MKLN1, MKLN1-AS, CHCHD3, RNU6-92P, LRGUK, SLC35B4, AKR1B1, CALD1, CYREN,
AC083862.3, STMP1, CREB3L2, KIAA1549, FMC1, FMC1-LUC7L2, MKRN1, NDUFB2, NDUFB2-AS1, AGK, AGK-DT, TMEM139, TPK1, ZNF786, ZNF746, ATP6V0E2, ATP6V0E2-AS1, ZNF775, RHEB, GALNT11, KMT2C, XRCC2, INSIG1, INSIG1-DT, RBM33,
RBM33-DT, AC009403.2, UBE3C, PTPRN2, DYNC2I1, FBXO25, TDRP, ARHGEF10, PRAG1, MFHAS1, MSRA, AC034111.2, ENSG00000269954, FDFT1, CTSB, LONRF1, DLC1, TUSC3, SLC7A2, PDGFRL, PSD3, INTS10, XPO7, FHIP2B, NUDT18,
EGR3, TNFRSF10D, ENTPD4, ENSG00000253390, PPP2R2A, DPYSL2, ESCO2, ZNF395, EXTL3, SARAF, AC044849.1, LEPROTL1, ENSG00000289334, DCTN6, DCTN6-DT, GSR, POFUT3, PLPP5, GPAT4, ENSG00000253133, IKBKB, IKBKB-DT, POLB, SLC20A2, SMIM19,
THAP1, ENSG00000286837, SPIDR, RB1CC1, ENSG00000288818, TCEA1, LYPLA1, UBXN2B, NSMAF, ASPH, MIR4470, MTFR1, AC084082.1, VCPIP1, SGK3, CSPP1, COPS5, TRAM1, LACTB2-AS1, RPL7, RDH10, RDH10-AS1, STAU2, HEY1, LINC01607,
MRPS28, WWP1, WWP1-AS1, TMEM64, LOC124906712, CIBAR1, CIBAR1-DT, RBM12B, RBM12B-DT, RBM12B-AS1, RAD54B, INTS8, PLEKHF2, LAPTM4B, STK3, RNF19A, RRM2B, ENSG00000246263, ATP6V1C1, AP003550.1, EMC2, EXT1, DEPTOR, ENSG00000245330, AC068228.3,
TMEM65, MTSS1, TRIB1, MYC, LOC124902026, ASAP1, PHF20L1, NDRG1, TRAPPC9, DENND3-AS1, PTP4A3, ASTILCS, AC134682.1, ARC, ENSG00000289411, THEM6, LNCOC1, AC108002.1, ZFP41, ENSG00000264668, ENSG00000272172, MROH6, GFUS, ENSG00000181135, GRINA,
MROH1, SCRT1, TONSL, ZFTRAF1, AC084125.1, PPP1R16A, KANK1, ENSG00000232104, SPATA6L, CDC37L1, CDC37L1-DT, CD274, RIC1, INCR1, UHRF2, DMAC1, LURAP1L-AS1, PLIN2, CDKN2A, CDKN2B-AS1, ACO1, TZMP1, TOPORS, ENSG00000288684, B4GALT1-AS1,
B4GALT1, AQP3, RN7SKP114, GALT, ENSG00000258728, IL11RA, PIGO, PIGO-AS1, UNC13B, TESK1, ENSG00000288586, CREB3, TLN1, GNE, MELK, SHB, ENSG00000255872, TJP2, SMC5, ENSG00000268364, ZFAND5, ENSG00000288865, NMRK1, OSTF1, RFK,
GNAQ, CEP78, ENSG00000289440, TLE1, TLE1-DT, KIF27, ISCA1, CDK20, SPIN1, LOC124902204, MIR3153, AUH, NFIL3, ZNF484, NINJ1, FAM120A, FAM120AOS, PTPDC1, ZNF169, LINC02603, ENSG00000158169, HABP4, CDC14B, ZNF510, AL590705.1,
ENSG00000254483, SUGT1P4-STRA6LP, TDRD7, AL512590.3, XPA, NANS, TBC1D2, TGFBR1, SEC61B, ALG2, AL359710.1, NR4A3, ZNF189, MRPL50, PGAP4, RNF20, AL359182.1, ABCA1, SLC44A1, RAD23B, ECPAS, UGCG, HSDL2, SLC31A2, ALAD,
AKNA, AL138895.1, TMEM268, CDK5RAP2, PHF19, STOM, LOC102723324, PDCL, DENND1A, MIR181A2HG, ZBTB43, ZBTB34, CDK9, MIR3960, MIR2861, EEIG1, CIZ1, DNM1, SPTAN1, LOC101929270, PKN3, SPOUT1, LRRC8A, KYAT1, SH3GLB2,
DOLPP1, AL592211.2, AL161785.2, LOC124900275, AL136141.1, ASS1, PRRC2B, POMT1, RAPGEF1, BARHL1, MED22, FAM163B, VAV2, BRD3, WDR5, ENSG00000273249, CARD9, ENSG00000289701, AGPAT2, TMEM141, ENSG00000272896, CCDC183-AS1, ENSG00000288873, ENSG00000148362, NPDC1,
UAP1L1, TOR4A, NRARP, ARRDC1, ENSG00000283411, GTPBP6, ENSG00000169093, AKAP17A, CD99, ARSD, MOSPD2, FANCB, PIGA, ZRSR2, AP1S2, SYAP1, SCML1, CDKL5, RPS6KA3, ACOT9, ZFX-AS1, GK, BCOR, JADE3, UBA1,
CDK16, SYN1, ELK1, HDAC6, PQBP1, TIMM17B, PLP2, PRICKLE3, CLCN5, PHF8, VCF2, RRAGB, AMER1, AL356317.2, ZC3H12B, ZC4H2, LAS1L, EDA2R, RLIM, MAGT1, ATP7A, ENSG00000248503, AL035427.1, AL035427.2, DNAAF6,
NUP62CL, ENSG00000289923, ACSL4, ENSG00000289365, DOCK11, RPL39, LOC107985694, ZBTB33, C1GALT1C1, CHCHD2P1, STAG2, UTP14A, ZNF280C, FIRRE, RAP2C, INTS6L, INTS6L-AS1, HTATSF1, ENSG00000291054, FMR1, FMR1-AS1, ENSG00000274086, ENSG00000063587, ENSG00000260081, CCNQ,
NAA10, FLNA, ATP6AP1, ATP6AP1-DT, FAM50A, IKBKG, G6PD, FUNDC2, AURKAIP1, CCNL2, TMEM240, FNDC10, ENSG00000286989, PRKCZ, AL590822.1, PRXL2B, ARHGEF16, MEGF6, WRAP73, ENSG00000226944, RNF207, GPR153, ZBTB48, ENSG00000228750, PARK7,
ERRFI1, ENSG00000238290, GPR157, PIK3CD, CLSTN1, DISP3, FBXO6, AC254633.1, CASP9, ENSG00000235084, FBLIM1, HSPB7, EPHA2, ENSG00000227959, BX284668.6, ENSG00000290122, MFAP2, AL049569.1, SDHB, IFFO2, OTUD3, KIF17, EIF4G3, AL031005.2, HSPG2,
LINC00339, LINC01635, ENSG00000289694, ZBTB40, EPHB2, ZNF436, ZNF436-AS1, E2F2, RPL11, ENSG00000289835, NIPAL3, SELENON, SH3BGRL3, RPS6KA1, TRNP1, MAP3K6, AL445490.1, STX12, AL020997.2, ATP5IF1, ENSG00000290123, AL360012.1, RNU11, AL009181.1, PTPRU,
NKAIN1, COL16A1, CCDC28B, EIF3I, TMEM234, ENSG00000290045, BSDC1, NHSL3, ENSG00000278966, TRIM62, CLSPN, MAP7D1, LSM10, DNALI1, ENSG00000237749, AKIRIN1, NDUFS5, MFSD2A, PPT1, KCNQ4, HIVEP3, SVBP, ENSG00000288955, PTPRF, TMEM53,
ARMH1, RNU5F-1, PTCH2, ENSG00000226499, UROD, HECTD3, ZSWIM5, HPDL, PRDX1, KLHL27, FAAH, ATPAF1, STIL, RNF11, TTC39A, EPS15, EPS15-AS1, TXNDC12, LRP8, ENSG00000225675, GLIS1, TCEANC2, TMEM59, MIR4781, TTC4,
PRKAA2, OMA1, AL035411.3, HOOK1, DOCK7, DOCK7-DT, CACHD1, SGIP1, GADD45A, GNG12-AS1, GNG12, WLS, ANKRD13C, ANKRD13C-DT, PTGER3, ZRANB2, NEGR1, AL513166.1, ACADM, ENSG00000230863, ST6GALNAC3, PIGK, ENSG00000289212, AK5, MIGA1,
RNA5SP21, C1orf52, DDAH1, LRRC8C, LRRC8C-DT, ENSG00000271949, ENSG00000225446, LINC02609, CDC7, DIPK1A, MTF2, ENSG00000224093, ARHGAP29, ARHGAP29-AS1, F3, ENSG00000288736, CNN3, ENSG00000235501, MIR137HG, MIR137, MIR2682, SNX7, ENSG00000280040, PLPPR5-AS1, PLPPR5,
EEIG2, SORT1, AMIGO1, CSF1, KCNC4, KCNC4-DT, CIMAP3, RAP1A, CTTNBP2NL, ST7L, MOV10, TAFA3, LINC01356, ENSG00000224167, LRIG2, LRIG2-DT, CD58, TRIM45, ZNF697, PHGDH, LIX1L, AC243547.2, POLR3GL, ANKRD34A, HJV,
BCL9, H2BC20P, APH1A, C1orf54, CIART, ENSG00000289041, MCL1, LOC107985203, ENSA, LOC112268239, AL590133.1, CERS2, CDC42SE1, MLLT11, SEMA6C, ENSG00000289288, AL391335.1, S100A11, S100A6, S100A2, SNAPIN, INTS3, SLC27A3, CRTC2, TPM3,
AQP10, ATP8B2, IL6R, FLAD1, EFNA3, EFNA1, ARHGEF2, ARHGEF2-AS2, SSR2, LOC105371729, MEX3A, SMG5, TMEM79, ENSG00000289593, NES, NTRK1, ARHGEF11, ETV3, IFI16, SNHG28, LOC124904434, PIGM, OLFML2B, NOS1AP, NUF2,
RGS5, LOC127814295, MPZL1, ENSG00000285622, C1orf220, ABL2, CEP350, AL353708.1, QSOX1, XPR1, KIAA1614, RGS16, LINC01686, SMG7, COLGALT2, C1orf21, C1orf21-DT, RGS2, B3GALT2, C1orf53, ENSG00000229989, ZNF281, CAMSAP2, NAV1, SHISA4,
BTG2, BTG2-DT, PLEKHA6, PIK3C2B, NUCKS1, RASSF5, PFKFB2, YOD1, PLXNA2, HHAT, TRAF5, LINC00467, ENSG00000287033, BATF3, VASH2, ANGEL2, PTPN14, KCTD3, TGFB2, ENSG00000232480, BPNT1, IARS2, MTARC2, HHIPL2, DISP1,
DNAH14, LBR, EPHX1, SDE2, ENSG00000289341, CDC42BPA, LOC105373289, OBSCN-AS1, H2BC27P, SPRTN, EXOC8, ENSG00000287450, EGLN1, SIPA1L2, NTPCR, AL160408.2, ENSG00000289377, LINC01348, RBM34, ENSG00000289114, LYST, NID1, GPR137B, HEATR1, FMN2,
GREM2, RGS7, LOC124904601, AKT3, LINC02774, KIF26B, LINC02897, ENSG00000290683, SH3BP5L, MIR3124, ZNF672, RBM17, ENSG00000278982, KIN, ATP5F1C, CELF2, OPTN, ENSG00000289266, PRPF18, FAM107B, MEIG1, ACBD7, FAM171A1, RSU1, LOC105376435,
TRDMT1, VIM, CACNB2, AL358780.1, PIP4K2A, C10orf67, C10orf67-AS1, KIAA1217, ANKRD26, WAC, ENSG00000254635, BAMBI, SVIL-AS1, LOC105376473, SVIL, AL359546.1, ZEB1, ZEB1-AS1, LOC124906892, NRP1, CUL2, ZNF25, ZNF25-DT, LINC00839, ZNF37BP,
LINC02633, RASSF4, TMEM72-AS1, AL353801.3, ZFAND4, ARHGAP22, WASHC2A, WASHC2EP, PRKG1, CSTF2T, DKK1, PRKG1-AS1, BICC1, PHYHIPL, FAM13C, ZNF365, ENSG00000285837, LOC283045, EGR2, AC022387.2, ATOH7, CCAR1, STOX1, AIFM2, SGPL1,
ENSG00000289738, UNC5B, ENSG00000289592, CHST3, SEC24C, LOC124902453, DLG5, ENSG00000233871, ZMIZ1, ZCCHC24, ANXA11, PRXL2A, GHITM, AL603756.1, ENSG00000271880, ENSG00000272734, AL136982.7, MINPP1, ENSG00000286445, AL138767.1, PAPSS2, LIPA, IFIT2, LOC124902477, IFIT5,
PANK1-AS1, CPEB3, MARCHF5, SLC35G1, CC2D2B, ZNF518A, AC021037.1, PGAM1, UBTD1, HOGA1, ENSG00000249967, R3HCC1L, DNMBP, NDUFB8, ENSG00000255339, SEMA4G, SFXN3, PDZD7, KAZALD1, FBXW4, AC010789.2, KCNIP2, HPS6, ELOVL3, C10orf95,
SUFU, ENSG00000289972, SLK, ENSG00000289744, LOC102724351, ITPRIP, ADD3, ADD3-AS1, AL360182.2, DUSP5, RBM20, CCDC186, MIR2110, FHIP2A, BAG3, ATE1, ENSG00000226864, ADAM12, DOCK1, PWWP2B, ZNF511-PRAP1, FUOM, PAOX, BET1L, HRAS,
LRRC56, RASSF7, LMNTD2, TMEM80, PNPLA2, TOLLIP, TOLLIP-DT, CDKN1C, SLC67A1, PHLDA2, RRM1, TRIM5, SMPD1, APBB1, ZNF214, NLRP14, TUB, TRIM66, RPL27A, AKIP1, TMEM41B, ZNF143, ZNF143-AS1, LINC02709, ENSG00000254554,
AMPD3, LOC124902629, ENSG00000289919, TEAD1, FAR1, ENSG00000254791, RRAS2, COPB1, PDE3B, CYP2R1, PIK3C2A, KCNC1, ENSG00000256282, TMEM86A, NAV2, ENSG00000270607, LIN7C, BDNF-AS, RCN1, CAT, CD44, CD44-DT, FJX1, LDLRAD3, C11orf96,
PRDM11, PHF21A, DGKZ, ARFGAP2, PTPMT1, PTPRJ, CNOT12, AP000781.1, MIR130AHG, YPEL4, LPXN, FAM111A, FAM111A-DT, LOC100422399, LINC02739, STX3, AP000640.1, MRPL16, TMEM216, UBXN1, FERMT3, PLCB3, BAD, GPR137, KCNK4,
KCNK4-CATSPERZ, CATSPERZ, RASGRP2, ATG2A, TM7SF2, AP003068.1, MRPL49, FAU, ENSG00000290057, ENSG00000277599, ENSG00000289883, TALAM1, SCYL1, FAM89B, SNX32, MUS81, EFEMP2, DRAP1, C11orf68, PACS1, AP006287.2, RAB1B, ENSG00000254762, AP001107.3, ENSG00000289560,
B4GAT1, B4GAT1-DT, BBS1, TOP6BL, SPTBN2, RCE1, GRK2, PITPNM1, TCIRG1, LRP5, PPFIA1, ENSG00000289074, SHANK2, NADSYN1, LAMTOR1, INPPL1, ENSG00000238048, PDE2A, PDE2A-AS1, ARHGEF17-AS1, LIPT2, LIPT2-AS1, RNF169, ENSG00000255136, ARRB1,
KLHL35, DGAT2, DGAT2-DT, CAPN5, MYO7A, PAK1, RSF1, USP35, KCTD21, TENM4, RAB30, RAB30-DT, PCF11, CCDC90B, ENSG00000255234, DLG2, TMEM126B, TMEM126A, SYTL2, FZD4, FZD4-DT, MED17, FUT4, PIWIL4-AS1, AMOTL1,
SRSF8, SESN3, MTMR2, GRIA4, MSANTD4, ALKBH8, ELMOD1, CUL5, AP003307.1, C11orf65, EXPH5, RDX, FDX1, ARHGAP20, PPP2R1B, LINC02762, CADM1, ENSG00000235910, PCSK7, RNF214, MIR4492, HYOU1, MCAM, ENSG00000263873, THY1,
TLCD5, ARHGEF12, SC5D, CLMP, GRAMD1B, MSANTD2, MSANTD2-AS1, TMEM218, ENSG00000289631, CDON, TIRAP, ENSG00000254591, ETS1, MIR6090, FLI1, LOC101929538, KCNJ5, NFRKB, ZBTB44-DT, ZBTB44, AP000911.1, GLB1L2, ENSG00000151067, FKBP4, ENSG00000256030,
ENSG00000291189, THCAT155, PARP11, RN7SL391P, IFFO1, CLSTN3, AC018653.3, FOXJ2, RIMKLB, A2ML1, PHC1, AC006581.2, ENSG00000214826, LOC374443, LOC105369728, ENSG00000291107, YBX3, ETV6, LRP6, CREBL2, APOLD1, GPRC5A, GPRC5D-AS1, FAM234B, AC092112.1,
ATF7IP, ENSG00000244573, ENSG00000290040, H4C16, WBP11, C12orf60, ARHGDIB, EPS8, STRAP, LDHB, ENSG00000285854, KCNJ8, ETNK1, ETNK1-DT, SOX5, AC022509.3, SSPN, ENSG00000255968, ITPR2, KLHL42, MANSC4, AC009511.2, LINC00941, AC010198.1, TSPAN11,
DDX11, DDX11-AS1, FGD4, ALG10, ALG10B, KIF21A, PRICKLE1, TWF1, ENSG00000273015, HDAC7, ZNF641, AC090115.1, FKBP11, PRKAG1, TUBA1A, C1QL4, TMBIM6, ASIC1, DIP2B, LETMD1, CSRNP2, SLC4A8, SLC4A8-AS1, ACVR1B, NR4A1,
IGFBP6, ATP5MC2, HOXC8, IKZF4, RPS26, AC034102.3, ERBB3, AC073896.4, RNF41, ANKRD52, PAN2, ATP5F1B, PRIM1, INHBE, ATP23, DPY19L2, AC025262.4, CPSF6, YEATS4, CNOT2, PRANCR, TPH2, CAPS2, GLIPR1L1, AC121761.2,
ENSG00000258048, PAWR, TMTC2, AC091214.1, SLC6A15, KITLG, LOC105369885, ENSG00000257820, AC024909.1, ENSG00000139323, POC1B-GALNT4, LUM, BTG1, ENSG00000245904, TMCC3, METAP2, ELK3, CDK17, NEDD1, RNU4-41P, APPL2, AC078874.1, CKAP4, RIC8B, ENSG00000257545,
ABTB3, ENSG00000258072, FICD, LINC01498, ENSG00000289311, VPS29, RAD9B, ENSG00000278993, HECTD4, RPL6, PLBD2, MED13L, VSIG10, HSPB8, PXN, RNU4-2, SIRT4, P2RX4, ENSG00000256742, BCL7A, CLIP1, VPS37B, PITPNM2, RILPL2, ATP6V0A2,
ENSG00000280354, NCOR2, BRI3BP, AACS, SLC15A4, MMP17, ULK1, FBRSL1, ZNF605, ZMYM5, AL355001.2, ENSG00000279135, LATS2, SKA3, MRPL57, LINC00327, PARP4, CPAP, USP12, ENSG00000230641, RASL11A, LNX2, POMP, ENSG00000289569, SLC7A1,
ENSG00000289302, ENSG00000225039, UBE2L5, FRY, AL138708.1, ENSG00000237637, N4BP2L2, NBEA, CCDC169, CCDC169-SOHLH2, SPART-AS1, SPART, SMAD9, FOXO1, SLC25A15, RGCC, VWA8, VWA8-AS1, DGKH, ENOX1, AL162713.2, AL162713.1, ENSG00000226519, SMIM2-AS1, TSC22D1-AS1,
AL138963.4, SUCLA2-AS1, ITM2B, RCBTB2, AL157813.1, ENSG00000289900, RCBTB1, FAM124A, INTS6-AS1, INTS6, RPS4XP16, TMEM272, ENSG00000285444, NEK3, MRPS31P5, THSD1, ENSG00000250299, ENSG00000273784, PCDH9, KLF12, COMMD6, LMO7, KCTD12, MYCBP2, LOC127898562,
POU4F1, NDFIP2, NDFIP2-AS1, MIR17HG, MIR17, GPC6, AL354811.1, GPR180, MBNL2, AL442067.3, RAP2A, FARP1, UBAC2, UBAC2-AS1, ENSG00000280734, TMTC4, ENSG00000289594, TEX30, EFNB2, NALF1, IRS2, AL162497.1, COL4A2, COL4A1, MCF2L,
F10-AS2, DCUN1D2, SLC9D1, TFDP1, METTL17, NDRG2, ZNF219, SALL2, ABHD4, AC243965.2, RBM23, ENSG00000237054, AJUBA, ENSG00000258457, ENSG00000259132, C14orf93, LOC105370705, PABPN1, EFS, NGDN, THTPA, DHRS4, DHRS4-AS1, CARMIL3, PSME2,
TM9SF1, ENSG00000288820, MDP1, ENSG00000260669, CIDEB, LTB4R, LTB4R2, NFATC4, KHNYN, CBLN3, HECTD1, EAPP, SNX6, PPP2R3C, PRORP, ENSG00000258790, INSM2, SEC23A, SEC23A-AS1, FBXO33, LOC105370460, RN7SL1, RN7SL3, ENSG00000214900, SOS2,
NIN, TRIM9, GNG2, RTRAF, PTGER2, ENSG00000289424, STYX, GNPNAT1, GNPNAT1-DT, GMFB, SAMD4A, GCH1, FBXO34, FBXO34-AS1, LOC124903324, NAA30, DAAM1, GPR135, PCNX4, PCNX4-DT, SYNE2, PLEKHG3, ENSG00000289290, AL359232.1, TMEM229B,
RDH11, RAD51B, ENSG00000289626, ACTN1, SMOC1, ENSG00000275630, SIPA1L1-AS1, ZFYVE1, AC005280.1, ACOT6, COQ6, FAM161B, NPC2, ISCA2, RPS6KL1, EIF2B2, NEK9, AL049780.2, AF111167.1, ENSG00000289340, GPATCH2L, AC016526.4, TMED8, SAMD15, STON2,
GALC, PTPN21, AL162171.1, TTC8, EFCAB11, ENSG00000259053, GPR68, DICER1, DICER1-AS1, CLMN, LINC02292, SYNE3-AS1, SYNE3, C14orf132, PAPOLA, ENSG00000260806, ENSG00000258982, ENSG00000275161, DYNC1H1, RCOR1, CDC42BPB, ENSG00000289207, MARK3, PPP1R13B, PPP1R13B-DT,
AL132712.1, TMEM179, ADSS1, AKT1, CEP170B, LOC124903398, NUDT14, ENSG00000257622, BTBD6, ENSG00000279495, MTA1, MTA1-DT, NIPA1, CYFIP1, MKRN3, OCA2, APBA2, NSMCE3, FMN1, LOC105370759, AC078909.1, RASGRP1, LOC105370777, KNSTRN, BAHD1,
RMDN3, DLL4, ITPKA, TYRO3, MAPKBP1, ZNF106, CDAN1, TMEM62, PDIA3, CATSPER2P1, SERINC4, HYPK, MFAP1, FRMD5, GOLM2, SORD, SHF, SLC28A2-AS1, AC051619.11, GATM, AC025580.3, SLC30A4, ENSG00000179362, SEMA6D, MYEF2,
ENSG00000259235, FBN1, FBN1-DT, SHC4, EID1, GALK2, SLC27A2, DMXL2, LYSMD2, GNB5, ENSG00000259577, MYO5A, RAB27A, PIGB, PIGBOS1, PYGO1, ENSG00000285805, RFX7, ZNF280D, ENSG00000285253, TCF12-DT, POLR2M, SLTM, MYO1E, C2CD4A,
RPS27L, RAB8B, APH1B, CA12, ZNF609, RBPMS2, PIF1, ANKDD1A, SLC51B, DPP8, ENSG00000289992, MAP2K1, SNAPC5, SMAD6, SKOR1-AS1, PAQR5, PAQR5-DT, RPLP1, THSD4, CT62, NEO1, CD276, MIR4513, CPLX3, FAM219B,
SNUPN, ENSG00000260235, LINGO1, PSMA4, MORF4L1, ABHD17C, CFAP161, EFL1, CPEB1, ENSG00000260836, CPEB1-AS1, ENSG00000176700, ZNF592, AKAP13, MIR7706, KLHL25, MRPS11, MRPL46, MFGE8, POLGARF, KIF7, MESP1, MESP2, ARPIN, ARPIN-AP3S2,
ZNF710, IDH2, ENSG00000259685, RN7SL346P, ZNF774, CRTC3, MCTP2, MIR1469, LYSMD4, PCSK6, RHBDF1, PGAP6, RPL23AP5, MIR3176, JMJD8, HAGHL, ENSG00000260702, BAIAP3, UQCC4, AL031710.2, SYNGR3, AC005606.2, NPW, CASKIN1, TEDC2-AS1,
ATP6V0C, ENSG00000259784, ENSG00000260565, AC004233.1, AC004233.2, TNFRSF12A, CLDN6, AC025283.2, SLX4, GLIS2, AC012676.3, CDIP1, MGRN1, SEC14L5, ABAT, USP7-AS1, ATF7IP2, SNX29, NPIPB2, MRTFB, RRN3, ENSG00000260735, MPV17L, ENSG00000261130, BMERB1,
XYLT1, SMG1, ENSG00000260352, ITPRIPL2, ENSG00000261427, GDE1, THUMPD1, ACSM3, ENSG00000283421, AC005632.3, PDZD9, PRKCB, TNRC6A, LCMT1-AS1, NSMCE1, NSMCE1-DT, IL21R, ATP2A1, ATP2A1-AS1, ENSG00000205534, ENSG00000279583, SLC7A5P1, ENSG00000288632, PRRT2, ENSG00000238045,
ENSG00000280893, ENSG00000281348, DOC2A, LOC112694756, YPEL3, YPEL3-DT, TBC1D10B, ZNF747-DT, ENSG00000260678, PRR14, ENSG00000260899, TMEM265, ENSG00000280211, CTF1, ORAI3, ENSG00000261487, SETD1A, AC135048.3, ENSG00000260782, HDIP1, DNAJA2, DNAJA2-DT, NETO2, ABCC12, N4BP1,
ENSG00000289119, LOC105371240, ADCY7, BRD7, AC007493.2, NKD1, ENSG00000245694, MMP2, LPCAT2, AMFR, MT1X, ENSG00000259827, RSPRY1, PSME3IP1, CIAPIN1, COQ9, DOK4, ADGRG1, MMP15, CMTM3, B3GNT9, MATCAP1, FHOD1, SLC9A5, RIPOR1,
AC027682.6, CARMIL2, GFOD2, PSKH1, SLC12A4, DPEP2, SMPD3, AC099521.3, HAS3, NFAT5, WWP2, COG4, SF3B3, ZNF19, AP1G1, ATXN1L, ENSG00000280152, AC025287.2, KARS1, ENSG00000166848, KLHL36, USP10, LINC02139, CLMB, COX4I1
